Organism: Saccharomyces cerevisiae S288C
Source: Gene Ontology annotations
Aspect: biological process
Evidence codes: IMP mutant phenotype; NAS non-traceable author statement

Genes annotated directly (13):
- BRO1 (Bro1p): involved in, IMP (has input MDM34) PMID:21070972; IMP (has input MSP1) PMID:21070972; IMP (has input TOM70) PMID:21070972
- CDC48 (AAA family ATPase CDC48): involved in, IMP PMID:21070972; NAS PMID:21070972; IMP PMID:27044889; IMP PMID:32118579
- DOA1 (Doa1p): involved in, IMP (has input MDM34) PMID:21070972; IMP (has input MSP1) PMID:21070972; IMP (has input TOM70) PMID:21070972; IMP PMID:27044889; 1 more
- NPL4 (nuclear protein localization protein 4): involved in, IMP PMID:21070972; NAS PMID:21070972; IMP PMID:27044889; IMP PMID:32118579
- RSP5 (NEDD4 family E3 ubiquitin-protein ligase): involved in, IMP (has input MDM34) PMID:21070972; IMP (has input MSP1) PMID:21070972; IMP (has input TOM70) PMID:21070972
- SIS1 (type II HSP40 co-chaperone SIS1): involved in, IMP PMID:32118579
- SSA1 (Hsp70 family ATPase SSA1): involved in, IMP PMID:32118579
- UBC4 (E2 ubiquitin-conjugating protein UBC4): involved in, IMP PMID:32118579
- UBP6 (ubiquitin-specific protease UBP6): involved in, IMP (has input MDM34) PMID:21070972; IMP (has input MSP1) PMID:21070972; IMP (has input TOM70) PMID:21070972
- UBR1 (E3 ubiquitin-protein ligase UBR1): involved in, IMP PMID:32118579
- UBX2 (Ubx2p): involved in, IMP PMID:32118579
- UFD1 (polyubiquitin-binding protein UFD1): involved in, IMP PMID:27044889; IMP PMID:32118579
- VMS1 (Vms1p): involved in, IMP PMID:21070972; NAS PMID:21070972

Complexes and other annotated entities (1):
- CDC48-NPL4-VMS1 AAA ATPase complex: involved in, NAS PMID:21070972

GO term: mitochondria-associated ubiquitin-dependent protein catabolic process
The chemical reactions and pathways resulting in the breakdown of proteins transported from mitochondria and targeted to cytoplasmic proteasomes for degradation as a response to oxidative stress conditions.
Identifier: GO:0072671
Synonyms: MAD; mitochondria-associated protein catabolic process; mitochondria-associated protein degradation; mitochondrion-associated protein catabolic process
Parent terms: is a proteasome-mediated ubiquitin-dependent protein catabolic process
